glycosylphosphatidylinositol-N-acetylglucosaminyltransferase (GPI-GnT) complex
Sus scrofa, Gene Ontology annotations

An enzyme complex that catalyzes the transfer of GlcNAc from UDP-GlcNAc to an acceptor phosphatidylinositol, the first step in the production of GPI anchors for cell surface proteins. The complex contains PIG-A, PIG-C, PIG-H, PIG-Q, PIG-P, and DPM2 in human, and Eri1p, Gpi1p, Gpi2p, Gpi15p, Gpi19p, and Spt14p in budding yeast.

Identifier: GO:0000506
Synonyms: GPI-GlcNAc transferase complex; GPI-GnT complex; GPI-N-acetylglucosaminyltransferase complex
Parent terms: is a membrane protein complex; is a endoplasmic reticulum protein-containing complex; is a transferase complex; part of endoplasmic reticulum membrane
Aspect: cellular component
Evidence codes: IBA biological aspect of ancestor; IEA electronic annotation

Genes annotated directly (7):
- A0A8W4F6H6: part of, IBA
- DPM2 (dolichyl-phosphate mannosyltransferase subunit 2, regulatory): part of, IEA
- LOC110256448 (phosphatidylinositol N-acetylglucosaminyltransferase subunit Y-like): part of, IBA
- PIGA (phosphatidylinositol glycan anchor biosynthesis class A): part of, IEA; IBA
- PIGH (phosphatidylinositol glycan anchor biosynthesis class H): part of, IEA; IBA
- PIGP (phosphatidylinositol glycan anchor biosynthesis class P): part of, IEA
- PIGQ (phosphatidylinositol glycan anchor biosynthesis class Q): part of, IEA
